Compounds and their targets, Probes & Drugs
Organism: Homo sapiens
Each line gives the genes, then the name.

PFG6PD (biochemical pActivity 5.26) -> ML276 Analog
PFG6PD (biochemical pActivity 5.38) -> ML276 Analog
PFG6PD (biochemical pActivity 5.81) -> ML276 Analog
PFK (biochemical pActivity 5.05) -> POLYSIN
PFK (biochemical pActivity 6.64); AMPC (biochemical pActivity 4.0) -> PFK-IN-1
PFK (biochemical pActivity 6.89) -> ML251
PFKFB1 (biochemical pActivity 5.63); PFKFB2 (biochemical pActivity 6.09); PFKFB3 (biochemical pActivity 7.68; cellular pActivity 5.51) -> CHEMBL3421731
PFKFB1 (biochemical pActivity 5.69); PFKFB2 (biochemical pActivity 6.42); PFKFB3 (biochemical pActivity 7.64; cellular pActivity 5.85) -> AZ PFKFB3 26
PFKFB2 (biochemical pActivity 6.8); PFKFB1 (biochemical pActivity 5.95); PFKFB3 (biochemical pActivity 7.96; cellular pActivity 6.55) -> AZ PFKFB3 67
PFKFB3 (biochemical pActivity 4.62) -> (E/Z)-3PO
PFKFB3 (biochemical pActivity 6.68); HDAC6 (biochemical pActivity 5.82) -> PFK-015
PFKFB3 (biochemical pActivity 6.86; cellular pActivity 5.8) -> PFK-158
PFKFB3 (inhibitor; biochemical pActivity 6.68) -> PFK-015
PFKFB3 (inhibitor; biochemical pActivity 7.85) -> PFKFB3 kinase Inhibitor 69
PFKFB4 (biochemical pActivity 6.14); PFKFB3 (cellular pActivity 7.05) -> KAN0438757
PFKFB4 (biochemical pActivity 6.89); PFKFB3 (biochemical pActivity 6.75) -> PD128231
PFMRK (biochemical pActivity 4.66) -> WR-190433
PFMRK (biochemical pActivity 4.72) -> WR-289012
PFMRK (biochemical pActivity 4.75) -> PD178151
PFMRK (biochemical pActivity 4.75) -> PD181169
PFMRK (biochemical pActivity 4.75) -> WR-203581
PFMRK (biochemical pActivity 4.76) -> PD182534
PFMRK (biochemical pActivity 4.77) -> WR-080539
PFMRK (biochemical pActivity 4.83) -> PD180167
PFMRK (biochemical pActivity 4.92) -> WR-190706
PFMRK (biochemical pActivity 5.0) -> WR-089120
PFMRK (biochemical pActivity 5.05) -> WR-289010
PFMRK (biochemical pActivity 5.09) -> WR-289009
PFMRK (biochemical pActivity 5.89) -> WR-289016
PFMRK (biochemical pActivity 6.4) -> N'-(2-fluorobenzoyl)-2-naphthohydrazide
PFMRK (biochemical pActivity 6.7) -> PD180405
PGA (biochemical pActivity 5.09); REN1 (biochemical pActivity 9.0) -> CGP-38560A
PGA (biochemical pActivity 5.68); REN1 (biochemical pActivity 8.4); CTSD (biochemical pActivity 6.26) -> CP-108671
PGAM1 (biochemical pActivity 5.03; cellular pActivity 4.88) -> PGMI-004A
PGAM1 (biochemical pActivity 6.07) -> HKB99
PGD (inhibitor) -> Gadopentetic acid
PGD (inhibitor; biochemical pActivity 5.93) -> PD059855
PGF (biochemical pActivity 6.41); VEGFA (biochemical pActivity 6.32); PRKAA2 (biochemical pActivity 5.29) -> PROANTHOCYANIDIN A1
PGGT1B (biochemical pActivity 7.74); FNTA (biochemical pActivity 7.75); FNTB (biochemical pActivity 9.52; cellular pActivity 6.96) -> A-313326
PGI2 (inhibitor; covalent) -> PD167775
